# decreased circulating interleukin-4 level

Organism: Mus musculus
Source: Mouse Genome Informatics, Mammalian Phenotype annotations of single-gene genotypes

reduction in the amount in the blood of a soluble factor produced by activated T-cells that induces the expression of MHC class II genes and FC receptors on B-cells and causes their proliferation and differentiation; it also acts on T-cells, mast cells and several other hematopoietic lineage cells

Genes whose perturbation gives this phenotype (16):
- Card11 (caspase recruitment domain family, member 11): Card11<tm1Xav>/Card11<tm1Xav> PMID:16751370
- Ccr3 (C-C motif chemokine receptor 3): Ccr3<tm1Cge>/Ccr3<tm1Cge> PMID:17060636
- Cd19 (CD19 antigen): Cd19<tm1Tft>/Cd19<tm1Tft> PMID:18467694
- Cd28 (CD28 antigen): Cd28<tm1Mak>/Cd28<tm1Mak> PMID:15629449
- Cxcl16 (C-X-C motif chemokine ligand 16): Cxcl16<tm1Syon>/Cxcl16<tm1Syon> PMID:18056360
- Fcer1a (Fc receptor, IgE, high affinity I, alpha polypeptide): Fcer1a<tm1Ftl>/Fcer1a<tm1Ftl> PMID:12165533
- Gata1 (GATA binding protein 1): Gata1<tm6Sho>/Gata1<tm6Sho> PMID:17060636
- Gimap5 (GTPase, IMAP family member 5): Gimap5<m1Btlr>/Gimap5<m1Btlr> PMID:20190135
- Icos (inducible T cell co-stimulator): Icos<tm1Tkan>/Icos<tm1Tkan> PMID:15629449
- Il2 (interleukin 2): Il2<tm1Hor>/Il2<tm1Hor> PMID:22590468
- Map3k14 (mitogen-activated protein kinase kinase kinase 14): Map3k14<aly>/Map3k14<aly> PMID:12810685
- Nfatc2ip (nuclear factor of activated T cells, cytoplasmic, calcineurin dependent 2 interacting protein): Nfatc2ip<tm1.1Glm>/Nfatc2ip<tm1.1Glm> PMID:20133688
- Rasal3 (RAS protein activator like 3): Rasal3<tm1.1Fuj>/Rasal3<tm1.1Fuj> PMID:25652366
- Relb (Relb proto-oncogene, NFKB subunit): Relb<Tg(H2-K1/GH1)106Bri>/Relb<Tg(H2-K1/GH1)106Bri> PMID:12810685
- Slc6a14 (solute carrier family 6 (neurotransmitter transporter), member 14): Slc6a14<tm1Gana>/Slc6a14<tm1Gana> PMID:26173258
- Tslp (thymic stromal lymphopoietin): Tslp<tm1(KOMP)Vlcg>/Tslp<tm1(KOMP)Vlcg> PMID:22585305

Identifier: MP:0008603
Synonyms: decreased circulating B cell stimulatory factor-1 level; decreased circulating B-cell growth factor-1 level; decreased circulating B-cell growth factor-I level; decreased circulating B-cell proliferating factor level; decreased circulating B-cell stimulating factor-1 level; decreased circulating B-cell stimulatory factor 1 level
Parent terms: is a abnormal circulating interleukin-4 level; is a decreased circulating interleukin level; is a decreased interleukin-4 level
